Organism: Mus musculus
Source: miEAA, miRTarBase mature

microRNAs (5):
- mmu-miR-15a-5p
- mmu-miR-17-5p
- mmu-miR-30e-5p
- mmu-miR-340-5p
- mmu-miR-362-5p

microRNA set: Rev3l
